Set: PPM1G
Species: Homo sapiens
Database: Harmonizome dataset DEPOD Substrates of Phosphatases
Description: protein phosphatase, Mg2+/Mn2+ dependent, 1G. The protein encoded by this gene is a member of the PP2C family of Ser/Thr protein phosphatases. PP2C family members are known to be negative regulators of cell stress response pathways. This phosphatase is found to be responsible for the dephosphorylation of Pre-mRNA splicing factors, which is important for the formation of functional spliceosome. Studies of a similar gene in mice suggested a role of this phosphatase in regulating cell cycle progression. [provided by RefSeq, Apr 2010] (NCBI Entrez Gene Database, 5496)
Link: http://www.koehn.embl.de/depod/showp.php?gene=PPM1G
Set type: phosphatase
Association: substrate-phosphatase associations from curation of literature and protein informatics databases
Measurement: association by data aggregation

Genes (6):
- COIL (coilin)
- DDX20 (DEAD-box helicase 20)
- H2AC13 (H2A clustered histone 13)
- H2AX (H2A.X variant histone)
- H2BC14 (H2B clustered histone 14)
- SMN1 (survival of motor neuron 1, telomeric)
